GO0010694 positive regulation of alkaline phosphatase activity
Homo sapiens, miEAA, miRWalk GO mature

microRNAs (17):
- hsa-let-7b-5p
- hsa-let-7c-5p
- hsa-miR-155-5p
- hsa-miR-17-5p
- hsa-miR-186-5p
- hsa-miR-18a-5p
- hsa-miR-193b-3p
- hsa-miR-200a-3p
- hsa-miR-21-5p
- hsa-miR-223-3p
- hsa-miR-23b-3p
- hsa-miR-26b-5p
- hsa-miR-335-5p
- hsa-miR-423-5p
- hsa-miR-484
- hsa-miR-505-3p
- hsa-miR-92a-3p
